Set: Natural Killer Cell Activation Involved in Immune Response (GO:0002323)
Species: Homo sapiens
Database: Enrichr library GO Biological Process 2026
Set type: genes annotated to a Gene Ontology biological process
Resource: http://www.geneontology.org/

Genes (23):
- CD244 (CD244 molecule)
- CORO1A (coronin 1A)
- FCGR3A (Fc gamma receptor IIIa)
- IFNA10 (interferon alpha 10)
- IFNA13 (interferon alpha 13)
- IFNA14 (interferon alpha 14)
- IFNA16 (interferon alpha 16)
- IFNA17 (interferon alpha 17)
- IFNA2 (interferon alpha 2)
- IFNA21 (interferon alpha 21)
- IFNA4 (interferon alpha 4)
- IFNA5 (interferon alpha 5)
- IFNA6 (interferon alpha 6)
- IFNA7 (interferon alpha 7)
- IFNA8 (interferon alpha 8)
- IFNB1 (interferon beta 1)
- IFNE (interferon epsilon)
- IFNK (interferon kappa)
- IFNW1 (interferon omega 1)
- KLRF2 (killer cell lectin like receptor F2)
- NKG7 (natural killer cell granule protein 7)
- VAMP2 (vesicle associated membrane protein 2)
- VAMP7 (vesicle associated membrane protein 7)
